Organism: Homo sapiens
Source: ChEA3, Enrichr query co-occurrence library
Content: the 300 genes that most often appear with the factor in gene lists submitted for enrichment analysis

Co-occurring genes (298):
EGR1, NCOA3, LRIG1, POLR1G, AURKB, POLR1B, PDPK1, ZNF776, HOOK2, POPDC1, BHLHE40, PKN1, ZNF134, PXDN, GDF15, FOS, ZNF91, LCOR, FANCA, CDK6, MYC, SGK1, CENPE, ZNF107, CCN2,
CELSR1, FEM1C, THBS1, ZNF256, ZNF480, ZNF549, SLC38A1, MSH6, CENPF, TRAF3, BIRC5, ZNF43, ID3, DDIT4, DPYSL3, CHEK2, JUN, MAT2A, ZNF567, CDC25A, HHAT, ATF3, ZNF416, CDKN1A, SP4,
ZNF417, ID1, CHD6, HOOK1, PLPPR3, DDX21, POLR2D, BTG2, ABCB1, MCM3, SERPINB8, CDC6, COLEC11, ZIK1, PRNP, PCDHB16, SLC22A5, ZNF544, ZNF850, MRTFA, CITED2, PHLDA1, GATD3, WDHD1, EFNA2,
DUSP12, RRP1B, PMAIP1, HECA, MELTF, PLK1, ERCC6L, PGF, KIF20A, ZNF566, DTL, MKI67, GNPDA1, DLGAP5, MCM4, CDCA7, STIL, RHOB, AGO2, DHX15, CXCR4, FZD9, F2R, NPAT, CEMIP2,
ZNF180, ZNF420, ZNF426, ECT2, VSIG2, LRP8, PRIM1, ZNF274, DDR2, GINS1, TXNIP, PRKDC, LMNB1, BUB1B, LPAR1, KLF2, SIRT1, RRM2, SRCAP, ZNF530, ITGA6, MCM5, RFWD3, PPARGC1B, CCNE2,
ZFP30, SLC7A5, TOP2A, PIK3R1, KLF7, INSL6, BACH2, STMN1, KLF10, ZNF264, MCM6, KIF14, TTF2, BCL11B, SATB1, CHD7, GTPBP4, ZNF772, RRS1, BARD1, CCNA2, RORA, ZNF304, ZNF649, IFIH1,
FGFR1, HELLS, PIGU, ADM, ZFHX3, AKAP12, ZNF606, ZNF814, CLSPN, CXXC1, MRPS12, PGM2L1, CCND1, BCOR, PFAS, FRAT2, ZNF529, EPRS1, BUB1, PRC1, IER3, ZNF136, GINS4, FKBP5, ZNF93,
EXOSC2, BRCA2, SLC2A3, CCNB2, AMD1, ZBTB20, ZNF704, ZNF614, ARL4C, SLC25A15, HMGB2, URB2, KIF11, CABLES1, MDM4, CENPU, E2F7, ZNF616, NPPC, VIM, MCM10, SLC7A11, MDN1, MLF2, ZNF780B,
ZNF195, JUNB, NOL6, CDC7, ETS1, TAGLN, KPNA2, FADS1, NUP155, SQLE, KMT2A, ZNF253, ZNF329, ZNF682, PODXL, IRS2, ALKBH8, BCLAF1, CKS2, ZNF45, ZNF121, SOCS3, CCN1, FOSL2, DNA2,
EGR2, DUSP6, G3BP1, NUP153, H1-2, CBX5, CRIM1, PSAT1, IFIT3, KIF20B, ZNF85, CDT1, AURKA, ZFP82, SESN3, ZBTB24, ENC1, NR1D2, MAP1B, TFAM, SUV39H2, ELOVL6, TINAGL1, RCC2, CDKN3,
MAP3K1, DSCC1, ZNF585B, ZNF708, CTDSP2, STAT1, CHML, SRSF6, CDC20, CDCA8, NCAPG, HSPH1, KBTBD8, NFIC, FAM169A, MAFF, SMIM29, RNF138, ZNF184, ZNF160, ITM2C, SACK1D, DPH2, RFC3, SINHCAF,
FOSB, FAM111B, AHNAK, MREG, BCL2, HNRNPU, GTF3C4, GADD45A, RRAS2, GAS2L3, CCNB1, ZNF749, SYTL2, BRCA1, GJD3, MAP3K9, NCAPG2, RACGAP1, PCLAF, ZNF701, ZNF587, ZNF845, EPHA2

Transcription factor: ZNF551 (zinc finger protein 551)
